Organism: Caenorhabditis elegans
Source: WormEnrichr library Coexpression Predicted GO Molecular Function 2018
Set type: genes predicted for the term from their co-expression with genes already linked to it

Genes (163):
puf-7, K04C1.5, vha-7, gtbp-1, rtel-1, thum-1, abi-1, sep-1, cgh-1, gtf-2H3, asb-1, F52B5.2, ooc-3, puf-8, mre-11, puf-6, rnf-113, ife-1, mex-1, num-1, oma-2, pie-1, aptf-3, glh-2, hop-1,
zipt-7.1, pgap-1, cyb-2.2, mrp-7, klp-19, orc-1, gla-3, sqv-7, sqv-4, tdpt-1, hpr-17, marc-3, rde-4, uba-2, sucl-2, wee-1.3, tcc-1, lem-4, daf-41, rcor-1, npp-9, xpf-1, msh-6, wdr-4, gld-3,
egg-4, cec-10, polh-1, atx-3, hda-10, ZK632.12, eif-2A, snpc-1.2, rsp-5, rme-2, C01G10.7, nse-1, glh-3, ima-1, rpb-3, icp-1, fsn-1, chl-1, ima-2, gld-1, inx-14, rpt-1, mex-6, cas-2, samp-1,
chk-1, sdha-2, erl-1, puf-3, vps-26, spn-4, his-74, tdc-1, klp-16, aos-1, pas-5, ced-3, klp-18, sqv-1, mrp-4, rnp-8, cpb-3, rab-6.1, cpb-1, klp-15, xpa-1, rskn-1, kca-1, him-3, ife-3,
chs-1, exo-3, daf-18, com-1, acl-3, K12D12.5, rpn-11, F52C6.3, Y49F6B.9, glp-1, rga-3, dro-1, inx-22, cdc-48.1, him-6, nish-1, dhhc-6, mut-7, K07E8.7, perm-1, Y57A10A.31, metl-1, pas-7, ZK973.1, xpb-1,
cye-1, mei-2, pas-4, rec-8, plk-1, R02D3.8, fem-2, cyn-9, psr-1, such-1, C17G10.1, T24C4.5, hat-1, hmg-12, cyn-7, zyg-11, tbc-20, dna-2, ufd-3, wago-1, parp-1, mtm-9, ari-1.4, nfx-1, cpar-1,
cyb-2.1, Y48B6A.13, tbcd-1, tsen-54, mex-5, daz-1, sqv-2, pold-1, cdc-25.1, prg-1, ctns-1, egg-5, C27D9.1

Gene list: DNA-(apurinic or apyrimidinic site) lyase activity (GO:0003906)
